GO term: protein delipidation
Species: Xenopus laevis
Database: Gene Ontology annotations
Description: The breakage of covalent bonds to detach lipid groups from a protein.
Identifier: GO:0051697
Parent terms: is a protein modification process
Aspect: biological process
Evidence codes: ISS sequence or structural similarity

Genes annotated directly (3):
- atg4c.S (autophagy related 4C, cysteine peptidase S homeolog): acts upstream of or within, ISS
- atg4a.L (autophagy related 4A cysteine peptidase L homeolog): acts upstream of or within, ISS
- atg4d.L (autophagy related 4D, cysteine peptidase L homeolog): acts upstream of or within, ISS
